STT3B
Homo sapiens, miEAA, NPInter mature

microRNAs (41):
- hsa-miR-106a-3p
- hsa-miR-106b-3p
- hsa-miR-129-5p
- hsa-miR-130a-3p
- hsa-miR-130b-3p
- hsa-miR-15b-5p
- hsa-miR-16-1-3p
- hsa-miR-19b-1-5p
- hsa-miR-205-5p
- hsa-miR-20b-3p
- hsa-miR-23a-3p
- hsa-miR-301a-3p
- hsa-miR-301b-3p
- hsa-miR-302a-3p
- hsa-miR-302b-3p
- hsa-miR-302d-3p
- hsa-miR-302e
- hsa-miR-34c-5p
- hsa-miR-361-3p
- hsa-miR-365a-3p
- hsa-miR-365b-3p
- hsa-miR-3666
- hsa-miR-372-3p
- hsa-miR-373-3p
- hsa-miR-379-3p
- hsa-miR-4295
- hsa-miR-454-3p
- hsa-miR-455-3p
- hsa-miR-506-3p
- hsa-miR-519d-3p
- hsa-miR-520a-5p
- hsa-miR-520b-3p
- hsa-miR-520c-3p
- hsa-miR-520d-5p
- hsa-miR-520e-3p
- hsa-miR-520f-3p
- hsa-miR-526b-3p
- hsa-miR-532-3p
- hsa-miR-613
- hsa-miR-9-3p
- hsa-miR-93-3p
